G protein-coupled receptor activity
Homo sapiens, miEAA, miRPathDB GO Molecular function mature

microRNAs (1):
- hsa-miR-335-5p
